Gene list: anterior/posterior axis specification, embryo (GO:0008595)
Species: Caenorhabditis elegans
Database: WormEnrichr library GO Biological Process 2018
Set type: genes annotated to a Gene Ontology biological process

Genes (15):
pam-1, zyg-11, apx-1, math-33, cyb-2.1, emb-30, cdk-1, src-1, cul-2, elc-1, usp-46, cyb-2.2, rbx-1, T05H10.1, nop-1
